Organism: Aspergillus nidulans FGSC A4
Source: Gene Ontology annotations
Aspect: biological process
Evidence codes: IBA biological aspect of ancestor

Genes annotated directly (1):
- ANIA_10847 (uncharacterized protein): involved in, IBA

Further genes annotated to more specific terms (22):
ANIA_04087, ANIA_03413, ANIA_05482, nop9, ANIA_04862, ANIA_02262, ANIA_01711, ANIA_02263, ANIA_05789, ANIA_01666, ANIA_01215, ANIA_06902, ANIA_06912, ANIA_07143, ANIA_05865, ANIA_00843, ANIA_06143, tif6, ANIA_02210, ANIA_01238, ANIA_00844, ANIA_01401

GO term: ribosome localization
A process in which a ribosome is transported to, and/or maintained in, a specific location.
Identifier: GO:0033750
Parent terms: is a organelle localization
Child terms with annotated genes: ribosomal subunit export from nucleus (22)
